# ZNF410 (zinc finger protein 410)

Organism: Homo sapiens
Source: ChEA3, GTEx co-expression library
Content: the 300 genes whose expression follows the factor's most closely across GTEx samples

Co-expressed genes (300):
CHIC2, DHX8, NXT1, ZNF398, KDM5A, TP53RK, ZNF800, CDK12, SNW1, HAPSTR1, RBM7, BUD13, POLR3C, R3HCC1L, BAZ1A, SNIP1, WAPL, GMEB1, ATG101, GCC1, SF3B4, CTDP1, EIF4A3, PIAS1, BACH1,
SCAF4, GNAI3, CCNK, ZNF264, DEDD, UIMC1, BIN3, DDX19B, FBXL20, MAPK7, SLC10A3, COP1, CLP1, ELL, CNOT10, GTF2B, PLP2, CCDC9, ABT1, PPP4C, MCMBP, TTI2, DAXX, IGIP, NRM,
AQR, OCIAD1, HBP1, NRBP1, ZNF394, STOX2, TUT7, ETF1, GATAD2A, CCNT1, NORAD, RIOK1, POLR1H, RAB8A, VTI1A, ORMDL2, ZNF526, MTX1, ATP6V0E2, ZC3H10, OSER1, RMC1, TSSC4, GDAP2, KLHL36,
BRPF1, MEGF8, PRMT2IP, MED30, DUSP11, ZNF143, ZNF766, EXOSC3, TLE5, KATNA1, CD99P1, DCAF10, LRRC42, NOVA2, LRRC57, ATG7, USP37, ATP11B, SLC71A1, FKBPL, CLIC1, SERPINB8, ABHD14A, TRIP4, CDIP1,
ECD, CCDC174, CCDC106, MTF1, FIP1L1, ERI1, GABPB1, B3GALT4, RAB35, SF3A1, DR1, PIGC, SAMD12, TRIM2, CYP20A1, MYCBP, CASD1, POLD3, SMNDC1, SPTY2D1, MORN4, ZPR1, MT-ATP8, B4GAT1, ACTL6A,
PDK3, NAIF1, PPP1R18, DUS2, EIF1AD, HMGCLL1, TMEM161B-DT, ZNF654, ANK2, BEX4, ARIH1, KAT5, SP1, STMN3, CADM2, SRPK1, ARPC2, ZSCAN25, IQGAP1, NDEL1, DPYSL2, ARF6, ZDHHC3, ARHGAP44, HNRNPF,
CDYL, ALYREF, LRRC4B, RELA, NDUFA5, TSPAN7, ING1, NDRG2, SLC2A11, PHF13, TSEN34, PGBD5, DGCR11, CHD1, COA5, ZNF302, DIPK1B, PPM1D, RAB32, REEP2, GNAO1, PREPL, TOPORS, NCAM1, FAM219A,
CAPZB, TLE3, OXSR1, YY1AP1, EFL1, SNRPB, ISY1, ZNF20, KIF1A, CCDC71, ACTR5, VCF1, TBCCD1, FAM168A, PINX1, INTS6, TMEM126B, BRMS1, TTC19, RNF169, MAPK9, ZNF574, OTUD6B-AS1, BLOC1S3, CORO2B,
MRFAP1L1, TAF12, DYNLL2, UBE2R2, GDAP1, ANKRD46, ACTR1B, NUTM2B-AS1, ATP7A, PPP1R3F, RNF168, TMEM179B, FAM171A1, ITPRIP, ZMYM5, B3GALNT1, TOP3A, XRN2, BRD4, NDFIP1, RHBDD1, SLC30A9, DDHD2, CMTM6, ABI2,
ACTR3, RNF19B, ALDH5A1, AFG2B, NUP153, LSAMP, HAUS8, ASIC1, CACNG7, CTBP1, FAIM2, EPB41L1, ADAT1, CSTF1, SLC71A3P, ESS2, TTBK1, KBTBD11, RIPK2, UBAP1, APC2, TRIM39, GABBR1, ADGRB3, PSMG2,
ZBTB2, SCAMP5, ADAM23, ATF6, MOCS2, RRAGC, SIN3A, GPANK1, CHST10, APBA1, RIMKLA, NFKB1, SCOC, ELF4, PSMD9, ABHD5, NKIRAS2, NUP98, NOTCH2, C3orf38, MAPT, ARID2, RAB40B, PRPF4, TOP1MT,
SNHG33, TMPPE, TBC1D24, DCLK2, CASP4, ZDHHC5, GAR1, MICAL2, TUBG2, ZNF597, GDI1, AMIGO1, AGAP1, GRID1, CSRNP3, BRINP1, PLEKHA6, NFIL3, FN3K, BRSK1, TMEM185B, RARA, ANKRD13A, TTC7B, ADNP2
